Organism: Homo sapiens
Source: ChEA3 tissue library, other lower GI
Content: genes co-expressed with the factor in samples of this tissue

Co-expressed genes (300):
ARHGAP29, ZNF571, CTTNBP2NL, TJP1, TAOK1, LRRC37A3, GLIS3, USP25, PPP3CC, ZNF468, SMURF2, MYO5A, ANKEF1, ACBD3, ARK2N, LMLN, SERPINB8, RCAN3, FZD6, AC093616.4, LRP8, EXD2, FAM220A, PTPN13, RALGAPB,
MARF1, NFAT5, GOLM2, GPR137B, ZNF621, WWC2, LL22NC03-80A10.6, NLN, ASXL2, PSME4, LRRC37A16P, TAF1, NCOA3, NIN, ANKRD40, ZNF585B, HDAC9, ARIH1, TMF1, ZC3HAV1, KRAS, PRDM4, ANKRD20A19P, EIF2AK3, CHM,
ZNF365, FBXW11, BLTP3A, MBD2, IDS, CTD-2010I16.1, BMS1P22, USP31, HIVEP2, MAP4K5, LLNLR-285B5.1, PTPN14, ZMYM4, EYA3, ZNF623, EPB41L4A, HEATR5A, ATP2A2, STAM, MTHFD1L, TMEM260, MAPK6, EIF4G3, CAMSAP2, GNPTAB,
SNX18P3, LGALS8, CTD-2311M21.2, CYP2U1, GPATCH2L, WNK1, ZNF41, RAB11FIP2, PTPN21, XX-CR54.1, MOB1A, GRAMD2B, ITFG1, HIF1A, CTD-2331H12.8, PODXL, NUDT3, TUT7, TCP11L2, TBCE, DCTN5, ZKSCAN2, KLRK1, RP11-507K12.1, BEND3,
VPS41, NSD3, WDR19, MAML2, PAWR, TAF5L, DENND6A, RNF217, CDC42BPA, ASNS, NFE2L2, CLIP4, ZNF841, MAP3K5, C5orf22, PTPRM, RC3H2, RIC1, RGPD5, ATL3, AMIGO2, BICRAL, CCNYL1, ATOSA, ARID5B,
TMEM209, RPS15AP16, SLC30A5, CSNK1A1, CSNK2A1, MYOF, RP11-240B13.2, RAB40A, ADCY10P1, SRGAP2, TMOD3, CCSAP, SPTLC1, BCLAF3, ZNF256, AKT3, ITPRIPL2, ZRANB1, RAB21, ATP2C1, CA5B, UBE2H, ZNF507, TEAD1, PHB1P9,
TET3, RP5-1021I20.4, ORC3, ZNF845, FOXC1, CCDC6, ZNF23, SAMD12, FAM231D, AMMECR1L, SMG1P2, THUMPD3, ZNF675, MCMDC2, BCAT1, KIF28P, RP11-214K3.5, PFN1P2, NT5C2, MYO5C, MCFD2, ZNF28, NUTM2G, RP11-266K4.1, ZNF761,
ATXN7, LIMD1, BICD1, WDR7, EFCAB14, TANC2, HEATR1, EXOC6B, OR2A7, ZNF839, MTCYBP14, TTL, TFAP2A, MET, LRRC37BP1, CDYL2, ANKRD18EP, GABARAPL1, ARHGEF28, HNRNPA1P49, ADAM10, ELOA, SYTL5, HDX, APBA1,
CSNK1G1, ZNF549, FAM149B1, CSRNP2, PSAT1, USP47, TAB3, ZNF780A, RP11-548H18.2, ANKRD6, ARHGAP21, AHCTF1, ZFP28, TMED7-TICAM2, HERPUD2, MED13L, WASHC5, HERC5, GNAI1, ZNF416, DISC1, ABCA9, PAK2, KPNA1, ZNF345,
SLC9D1, WDFY3, ANXA8, RP11-792A8.3, SYT14, NBPF3, TMOD1, ATP10D, ZNF410, AFF4, CTC-471F3.5, TPTE2P2, VDAC1P8, DYNAP, HMBOX1, STX6, RP11-17P16.2, BTRC, EIF4G2, CDC73, ZKSCAN8, IGSF5, OSBPL3, ZNF816, RP11-484L7.1,
ZSCAN20, HSPA12A, AC004824.1, AC004824.2, EEF2K, RASSF8, KCNC4, TAC4, RNF14, MIA3, EPB41L5, CBLB, MMAA, CREB1, RAB11FIP1P1, WDR89, RBBP8, NCBP3, POGZ, PLEKHA2, IFNAR1, GRPEL2, STXBP5, RBL2, MFAP3,
DDI2, C5orf34, KANSL1L, PLA2R1, PLGLB1, SMAD1, PIP5K1A, SHQ1, TRAK2, ZNF211, DONSON, KLHL42, SIX4, RASAL2, UBN2, SPIRE1, LEPROT, TASOR2, SRD5A3, TMED8, ARHGEF12, ERMP1, ROCK1, ZNF585A, RPRD1A

Transcription factor: PRDM2 (PR/SET domain 2)
